Structure: ABplppppaa
Species: Caenorhabditis elegans
Database: WormBase anatomy annotations
Description: embryonic cell
Identifier: WBbt:0006109
Parent terms: is a embryonic cell

Genes expressed here (8):
- egl-18 (Putative transcription factor egl-18): WBPaper00004833
- elt-6 (Transcription factor elt-6): WBPaper00004833
- hcp-3 (Histone H3-like centromeric protein hcp-3): uncertain, WBPaper00005281
- lsy-27 (Zinc finger protein lsy-27): WBPaper00040986
- mab-5 (Homeobox protein mab-5): WBPaper00001639
- myrf-2 (Myelin regulatory factor homolog 2, N-terminal): WBPaper00040986
- nhr-2 (Nuclear hormone receptor family member nhr-2): uncertain, WBPaper00002779
- ten-1 (EGF-like domain-containing protein;Teneurin-1;Tox-GHH domain-containing protein): WBPaper00025239

Genes expressed here: enriched, WBPaper00061340 (300):
ZK1128.7, pigx-1, zip-12, gpa-17, F38A1.8, C33D9.13, F43G6.4, C06B8.7, C10A4.9, T28C6.10, F46C3.7, R05D7.7, F22F4.9, pal-1, tbc-6, ZK402.3, syx-2, oma-2, hlh-2, F48E3.2, let-522, exc-12, sptl-1, lst-1, vhp-1,
idpp-15, fkh-8, T09B4.4, hmr-1, otpl-3, pcm-1, R05D3.12, unc-6, C27B7.6, nac-2, ZK899.2, K08F9.3, F38E1.6, pqn-89, php-3, T28F4.4, R12A1.3, dhs-4, lec-1, C50B8.4, ZK177.1, F36G3.1, T01B6.1, gpn-1, R01E6.7,
T25D3.3, R09D1.12, T02C1.2, F58D5.2, nob-1, slc-28.1, sec-61.A, C07A12.18, srx-36, F36H5.13, par-4, mdl-1, crb-1, nprl-2, dve-1, ZK402.5, F22F4.5, cutl-3, nth-1, crld-1, F40H3.6, ZK265.7, R52.5, ttyh-1, Y106G6D.8,
unc-94, F59B10.3, R07G3.7, Y106G6G.4, sms-3, cpna-3, vab-15, C24A11.1, C47D12.4, F22E5.1, F21A3.3, H03G16.5, K02E10.6, pkc-3, inpp-5K, degt-1, bam-2, jun-1, nhr-225, T28C6.3, W01C8.5, C27A7.5, pqm-1, F54E2.2, mom-2,
mab-9, C36B1.9, atg-4.2, Y48G1C.6, Y38E10A.14, act-4, vab-23, rfip-2, F41H10.5, fnip-2, srj-5, ntl-2.2, dex-1, M01A8.1, F43C1.5, pes-5, ttr-54, B0303.7, sec-62, fos-1, fax-1, pigg-1, K08F8.7, dnj-27, gtf-2H4,
eri-5, mig-14, F14F7.5, F36H12.17, F14B8.5, F52E10.4, lon-2, fbxc-25, C50B8.5, K05C4.4, ceh-58, F26E4.7, lec-8, CD4.8, flcn-1, F28B4.4, trpa-2, ZK899.3, smf-1, T02E9.5, mab-20, W02A2.9, F32A5.8, cnd-1, alfa-1,
nssp-42, R52.4, pha-4, ina-1, nhr-206, rev-1, ZK353.2, pgp-2, K04A8.1, Y39B6A.69, arrd-7, btbz-2, F10D7.5, F47E1.4, T12G3.4, C37H5.13, F19C6.2, cest-17, glr-9, T16G1.18, noca-1, ret-1, fut-1, sel-10, mtpn-1,
M163.8, sma-5, C38D4.7, tsp-9, tbc-2, srj-6, vab-1, cpi-2, F01F1.15, inx-3, tsp-13, nspg-1, cal-5, add-1, Y65A5A.1, F15D3.9, nlp-45, W03G11.4, srlf-27, C16D2.1, magi-1, M60.6, srlf-1, gldi-7, arrd-6,
obr-1, cfi-1, txbp-3, ceh-53, vab-10, tmem-39, K02G10.15, pipp-4P, sym-2, plr-1, F46B6.9, phf-30, hmg-11, C54E4.4, T01C4.8, Y71H2AM.25, F07C3.9, F17A9.4, Y55D5A.1, tag-325, grsp-2, dlg-1, T28C12.6, vps-45, Y37A1A.4,
Y41C4A.12, fkh-7, cutl-16, mig-2, gly-12, F13C5.3, ZK380.5, mans-2, R10E11.9, F54D1.6, C37C3.17, odd-2, nspb-12, taf-3, vab-9, F53A2.9, srd-32, fbxa-67, rabr-1, cutl-18, tsp-17, skr-17, fbxb-5, fbxb-56, zfh-2,
cyn-17, T28D9.1, C50B8.6, C45G9.6, kal-1, mlc-7, W06F12.2, K11G12.6, sptf-2, C06E7.4, dlgr-1, selt-1.1, Y55F3AM.11, R07B1.9, W02H5.8, rig-1, C53C11.5, nlp-43, nrfl-1, K08H2.4, mnr-1, ergi-1, C18D4.6, cog-1, ZK930.2,
elt-3, ZK512.1, tag-343, inx-7, sup-1, cab-1, nex-2, glit-1, F14B8.6, Y59C2A.2, appg-2, F42A10.9, shc-1, ZC513.2, tank-1, sqv-4, nmgp-1, Y87G2A.16, ltd-1, VZK822L.2, lron-2, cdl-1, K09C8.2, end-3, par-3
